# collateral sprouting (GO:0048668)

Organism: Homo sapiens
Source: miEAA, GO Annotations indirect mature

microRNAs (15):
- hsa-miR-206
- hsa-miR-16-5p
- hsa-miR-22-3p
- hsa-miR-132-3p
- hsa-miR-613
- hsa-miR-124-3p
- hsa-miR-182-5p
- hsa-miR-10a-5p
- hsa-miR-1-3p
- hsa-miR-210-3p
- hsa-miR-96-5p
- hsa-miR-15a-5p
- hsa-miR-204-5p
- hsa-miR-1-5p
- hsa-miR-30a-5p
